Organism: Homo sapiens
Source: Harmonizome dataset HPO Gene-Disease Associations
Set type: phenotype
Association: gene-phenotype associations by mapping disease genes to disease phenotypes
Measurement: association by data aggregation

Genes (328):
ABCC6, ABCC9, ADAMTS2, ADAMTSL2, AGXT, AIP, AKR1D1, ALPL, AMER1, ANKH, ANO5, ANOS1, ANTXR2, AP1S2, AR, ARMC5, ASAH1, ATP7A, ATP7B, ATR, ATRIP, AVP, B3GALT6, B3GAT3, B4GALT7,
BAAT, BANF1, BAZ1B, BMP1, BMP15, BMS1, BRAF, BRCA2, BRIP1, CA2, CANT1, CASR, CAVIN1, CBS, CCN6, CDKL5, CEP152, CEP164, CEP290, CHD7, CHST3, CLCN5, CLCN7, CLIP2, COG1,
COL10A1, COL1A1, COL1A2, COL2A1, COL7A1, COX4I2, CPAP, CRTAP, CTC1, CTDP1, CTNND2, CTNS, CTSK, CYP19A1, CYP27A1, CYP27B1, CYP2R1, DCHS1, DHCR24, DKC1, DKK1, DLX3, DMP1, DUSP6, EBP,
EFEMP2, EHHADH, EIF2AK3, ELN, ENPP1, EPHX1, ERCC4, ERCC6, ERCC8, ESR1, FAH, FAM111A, FAM20C, FANCA, FANCB, FANCC, FANCD2, FANCE, FANCF, FANCG, FANCI, FANCL, FANCM, FAT4, FBLN5,
FBN1, FBN2, FEZF1, FGF17, FGF23, FGF8, FGFR1, FKBP10, FKBP14, FLNA, FLNB, FLRT3, FNBP4, FOXG1, FSHR, G6PC1, GALNS, GALT, GATA1, GBA1, GJA1, GK, GLA, GLB1, GNA11,
GNAS, GNPAT, GNPTAB, GNPTG, GORAB, GTF2I, GTF2IRD1, HAMP, HBB, HESX1, HFE, HGD, HGSNAT, HJV, HPGD, HRAS, HS6ST1, HSD17B4, HSD3B7, HSPG2, IFITM5, IFT122, IFT43, IGF1, IKBKG,
IL17RD, INVS, IQCB1, IRX5, KCNJ1, KCNJ8, KIF1A, KIF22, KISS1R, KRAS, LBR, LEMD3, LETM1, LIFR, LIMK1, LMNA, LPIN2, LRP4, LRP5, LTBP3, MAFB, MALT1, MBTPS2, MECP2, MGAT2,
MMP1, MMP13, MMP14, MMP2, MTAP, NAGA, NAGLU, NDN, NELFA, NFIX, NHERF1, NHP2, NOP10, NOTCH2, NPHP1, NPHP3, NPHP4, NPR2, NR5A1, NSD2, NSDHL, NSMF, NTNG1, NTRK1, OCRL,
OFD1, OSTM1, P3H1, PALB2, PCCA, PCCB, PCNT, PDE11A, PDE8B, PEPD, PEX12, PHEX, PHGDH, PIGT, PLEKHM1, PLOD1, PLOD2, PLOD3, PLS3, PMM2, POF1B, POLD1, POLR1C, POLR1D, PORCN,
PRDM5, PRKACA, PRKAR1A, PROK2, PROKR2, PSAP, PSAT1, PSMB8, PSMC3IP, PTDSS1, PTEN, PTH1R, PYCR1, RAB3GAP1, RAD51C, RBBP8, RECQL4, RETREG1, RFC2, RIN2, RMRP, RNU4ATAC, RTEL1, RUNX2, SBDS,
SC5D, SCARB2, SCN9A, SDCCAG8, SEC23A, SEMA3A, SEMA3E, SEMA5A, SERPINH1, SETBP1, SGSH, SKI, SLC12A1, SLC17A5, SLC25A19, SLC26A2, SLC29A3, SLC2A2, SLC34A1, SLC34A3, SLC37A4, SLC39A13, SLC4A1, SLC7A7, SLCO2A1,
SLX4, SMAD3, SMARCAL1, SMOC1, SMPD1, SMS, SNRPN, SNX10, SOST, SOX10, SOX9, SP7, SPRY4, STAT3, TACR3, TBCE, TBL2, TBXAS1, TCIRG1, TCOF1, TERC, TERT, TGFB1, TGFBR2, TINF2,
TJP2, TMEM165, TNFRSF11A, TNFRSF11B, TNFSF11, TREM2, TRIP11, TRMT10A, TRPS1, TRPV3, TRPV4, TYR, TYROBP, UROS, USB1, VDR, VPS53, WDR11, WDR19, WDR35, WNK1, WNT1, WNT3A, WRAP53, WRN,
ZBTB20, ZMPSTE24, ZNF469

Gene list: abnormality of bone mineral density
This term applies to all changes in bone mineral density which (depending on severity) can be seen on x-rays as a change in density and or structure of the bone. Changes may affect all bones of the organism, just certain bones or only parts of bones and include decreased mineralisation as may be seen in osteoporosis or increased mineralisation and or ossification as in osteopetrosis, exostoses or any kind of atopic calicfications of different origin and distribution. The overall amount of mineralization of the bone-organ can be measured as the amount of matter per cubic centimeter of bones, usually measured by densitometry of the lumbar spine or hip. The measurements are usually reported as g/cm3 or as a Z-score (the number of standard deviations above or below the mean for the patient's age and sex). Note that measurement with this method does not reflect local changes in other bones, and as such might not be correct with regard the hole bone-organ. (Human Phenotype Ontology, HP_0004348)
Link: http://compbio.charite.de/hpoweb/showterm?id=HP:0004348
